marfan
Homo sapiens, Harmonizome dataset GeneRIF Biological Term Annotations

Set type: biological term
Association: gene-biological term associations from literature-supported statements describing functions of genes
Measurement: association by literature curation

Genes (13):
- ACTA2 (actin alpha 2, smooth muscle)
- CAPN2 (calpain 2)
- CCL11 (C-C motif chemokine ligand 11)
- FBN1 (fibrillin 1)
- FBN2 (fibrillin 2)
- LRP1 (LDL receptor related protein 1)
- MMP2 (matrix metallopeptidase 2)
- PTPN11 (protein tyrosine phosphatase non-receptor type 11)
- TGFB1 (transforming growth factor beta 1)
- TGFB3 (transforming growth factor beta 3)
- TGFBR1 (transforming growth factor beta receptor 1)
- TGFBR2 (transforming growth factor beta receptor 2)
- TGFBR3 (transforming growth factor beta receptor 3)
